Kinase: JAK3 (Janus kinase 3)
Species: Homo sapiens
Database: KEA3, ARCHS4.coexp library
Content: genes co-expressed with the kinase across public RNA-seq samples

Co-expressed genes (300):
ABCA7 ABTB1 ACAP1 ADAM8 ADCY7 ADGRE2 ADGRE3 ADGRE5 ADGRG3 AKNA ALOX5 ANKRD13D APBB1IP APOBEC3A APOBR APOL2 APOL3 ARAP1 ARHGAP25 ARHGAP27 ARHGAP30 ARHGAP4 ARHGAP45 ARHGAP9 ARHGDIB
ARHGEF1 ARPC4 ARRB2 ATG16L2 ATP2A3 ATP6V0A2 B2M BTN3A1 CARD11 CARD8 CARMIL2 CASP1 CASP4 CCDC88B CCDC88C CCM2 CCR2 CD2 CD247 CD28 CD37 CD3E CD3G CD53 CD6
CD7 CDC42SE1 CDC42SE2 CEACAM3 CFP CLEC2D CNN2 CORO1A CORO7 CPPED1 CSF2RB CSF3R CSK CXCR1 CXCR2 CYBA CYTH1 CYTH4 CYTIP DEF6 DENND1C DENND2D DENND3 DOCK2 DOCK8
DOK3 DPEP2 DTX3L EFHD2 ETS1 EVI2B EVL FAM157A FAM78A FCGR3B FCHO1 FCMR FFAR2 FGD3 FGR FLI1 FLT3LG FMNL1 FOXP3 FPR1 FPR2 FRAT1 FUT7 FYB1 GBP2
GBP5 GIMAP1 GIMAP1-GIMAP5 GIMAP4 GIMAP8 GLIPR2 GLT1D1 GMFG GMIP GPSM3 GRB2 GRK2 GRK6 GSDMD GVINP1 HCG27 HCK HCLS1 HECA HLA-A HLA-B HLA-C HLA-E HSH2D ICAM3
IFITM2 IKZF1 IL10RA IL12RB1 IL16 IL17RA IL27RA IL2RA IL2RG IL32 IL4R IL6R INPP5D IRF1 IRF9 ITGAL ITGB2 ITK JAML KLF2 LAPTM5 LAT LCP1 LCP2 LILRA1
LILRA2 LILRA5 LILRA6 LILRB2 LILRB3 LIMD2 LITAF LRCH4 LRRC25 LSP1 LYN MAP3K5 MAP4K1 MEFV MFNG MLLT6 MMP25 MNDA MOB1A MOB3A MSRB1 MTRF1 MX2 MXD1 MYO1F
MYO1G NADK NBEAL2 NCF1 NCF1B NCF1C NCF2 NCF4 NFAM1 NLRC3 NLRC5 NLRP1 NLRP12 P2RY13 PARP10 PARVG PBXIP1 PCED1B PGGHG PIK3CD PIM2 PLCB2 PPM1M PPP1R18 PRKD2
PROK2 PRPS1P2 PSD4 PSMB10 PSMB9 PSME1 PSTPIP1 PTAFR PTK2B PTPN6 PTPRC PTPRCAP R3HDM4 RAB43 RAC2 RASAL3 RASGRP2 RASGRP4 RASSF2 RASSF5 RCSD1 RGS14 RGS19 RHOG RIN3
RIPOR2 RNF149 RNF166 RNF213 RPS6KA1 S1PR4 SAP25 SASH3 SBNO2 SECTM1 SELL SELPLG SEMA4D SEPTIN1 SEPTIN6 SH3BP1 SH3BP2 SHKBP1 SIGLEC14 SIGLEC5 SIPA1 SIRPB1 SIRPB2 SLC12A9 SMAP2
SNX20 SP110 SPI1 SSH2 STAT2 STAT5B STAT6 STK10 STK17B STK4 SUN2 SYTL1 TAGAP TAP1 TAPBP TBC1D10C TCF7 TCIRG1 TFEB TGFB1 THEMIS2 TLE3 TLR8 TMC6 TMC8
TMEM154 TNFRSF10C TNFRSF14 TNFRSF1B TNFRSF4 TRAC TRAF3IP3 TRANK1 TRBC2 TRIM22 TRIM38 TXNIP TYK2 UBA7 UNC13D VASP VAV1 VNN2 WAS WIPF1 XPO6 YPEL3 ZAP70 ZC3H12D ZDHHC18
